Set: Cerebrocostomandibular-like syndrome
Species: Homo sapiens
Database: Enrichr library Rare Diseases AutoRIF Gene Lists
Set type: genes associated with a disease
Resource: https://amp.pharm.mssm.edu/geneshot/

Genes (9):
COG1, EFTUD2, EIF4A3, HP, SF3B4, SNRPB, SNRPF, SNRPN, TXNL4A
